# ephrin receptor binding

Organism: Danio rerio
Source: Gene Ontology annotations
Aspect: molecular function
Evidence codes: IBA biological aspect of ancestor; IEA electronic annotation

Binding to an ephrin receptor.

Genes annotated directly (1):
- efna2b (ephrin A2b): enables, IEA

Genes annotated directly: enables, IEA; IBA (6):
efna2a, efna3a, efna4, efna5a, efna5b, efnb2a

Genes annotated directly: enables, IBA (4):
anks1b, efnb3a, nck1a, nck1b

Identifier: GO:0046875
Synonyms: Eph receptor binding
Parent terms: is a signaling receptor binding
